Gene set: TRIMETHOPRIM
Species: Homo sapiens
Database: Harmonizome dataset DGIdb Drug Targets 2026
Description: An aminopyrimidine antibiotic whose structure consists of pyrimidine 2,4-diamine and 1,2,3-trimethoxybenzene moieties linked by a methylene bridge. (Chemical Entities of Biological Interest Ontology, CHEBI_45924)
Link: https://dgidb.org/results?searchType=drug&searchTerms=TRIMETHOPRIM
Set type: drug
Association: protein-drug associations by data aggregation and curation
Measurement: association by data aggregation

Genes (12):
SLC22A2, SLC47A1, CYP2C8, MPO, DHFR, G6PD, CYP1A2, CBX1, CYP2C9, CYP2C19, CYP2D6, CYP3A4
